Cell type: Exausted T(Tex) cell, Undefined
Species: Homo sapiens
Database: CellMarker 2.0
Papers: CRISPR Screening of CAR T Cells and Cancer Stem Cells Reveals Critical Dependencies for Cell-Based Therapies. Cancer discovery 2020 (PMID 33328215) | Mapping the functional landscape of T cell receptor repertoires by single-T cell transcriptomics. Nature methods 2021 (PMID 33408405)
Tissue: Undefined
Condition: normal

Marker genes (6):
- GZMB (granzyme B): experiment (PMID 33408405)
- TOX (thymocyte selection associated high mobility group box): experiment (PMID 33328215)
- TOX2 (TOX high mobility group box family member 2): experiment (PMID 33328215)
- ITGAE (integrin subunit alpha E): experiment (PMID 33408405)
- ENTPD1 (ectonucleoside triphosphate diphosphohydrolase 1): experiment (PMID 33408405)
- LAG3 (lymphocyte activating 3): experiment (PMID 33408405)
